Organism: Homo sapiens
Source: Harmonizome dataset Pathway Commons Protein-Protein Interactions
Set type: interacting protein
Association: protein-protein associations from low-throughput or high-throughput protein-protein interaction data
Measurement: association by data aggregation

Genes (43):
- ABCB8 (ATP binding cassette subfamily B member 8)
- APC (APC regulator of Wnt signaling pathway)
- ATP6V1H (ATPase H+ transporting V1 subunit H)
- CAV1 (caveolin 1)
- CD109 (CD109 molecule)
- CD276 (CD276 molecule)
- CD44 (CD44 molecule (IN blood group))
- CD55 (CD55 molecule (Cromer blood group))
- CD59 (CD59 molecule (CD59 blood group))
- CPM (carboxypeptidase M)
- CSPG4 (chondroitin sulfate proteoglycan 4)
- CTSB (cathepsin B)
- DAG1 (dystroglycan 1)
- DMTN (dematin actin binding protein)
- DSG2 (desmoglein 2)
- ENG (endoglin)
- F2 (coagulation factor II, thrombin)
- F2R (coagulation factor II thrombin receptor)
- FOLR1 (folate receptor alpha)
- GAPDH (glyceraldehyde-3-phosphate dehydrogenase)
- GNAI2 (G protein subunit alpha i2)
- HLA-A (major histocompatibility complex, class I, A)
- ITGA5 (integrin subunit alpha 5)
- ITGB1 (integrin subunit beta 1)
- JCHAIN (joining chain of multimeric IgA and IgM)
- L1CAM (L1 cell adhesion molecule)
- LGALS3 (galectin 3)
- MPZL1 (myelin protein zero like 1)
- P4HB (prolyl 4-hydroxylase subunit beta)
- PDIA6 (protein disulfide isomerase family A member 6)
- PF4 (platelet factor 4)
- PF4V1 (platelet factor 4 variant 1)
- PLXNB2 (plexin B2)
- PPFIA3 (PPFI scaffold protein A3)
- PROC (protein C, inactivator of coagulation factors Va and VIIIa)
- RAB10 (RAB10, member RAS oncogene family)
- SDHA (succinate dehydrogenase complex flavoprotein subunit A)
- SLC1A5 (solute carrier family 1 member 5)
- TFRC (transferrin receptor)
- THBD (thrombomodulin)
- UBC (ubiquitin C)
- VKORC1 (vitamin K epoxide reductase complex subunit 1)
- VTN (vitronectin)

Gene set: PROCR
protein C receptor, endothelial. The protein encoded by this gene is a receptor for activated protein C, a serine protease activated by and involved in the blood coagulation pathway. The encoded protein is an N-glycosylated type I membrane protein that enhances the activation of protein C. Mutations in this gene have been associated with venous thromboembolism and myocardial infarction, as well as with late fetal loss during pregnancy. The encoded protein may also play a role in malarial infection and has been associated with cancer. [provided by RefSeq, Jul 2013] (NCBI Entrez Gene Database, 10544)
Link: http://www.ncbi.nlm.nih.gov/gene/10544
